inner medullary collecting duct development
Mus musculus, Gene Ontology annotations

The process whose specific outcome is the progression of the inner medullary collecting duct over time, from its formation to the mature structure. The inner medullary collecting duct is the portion of the collecting duct that lies in the renal inner medulla.

Identifier: GO:0072061
Parent terms: is a collecting duct development
Aspect: biological process
Evidence codes: IMP mutant phenotype

Genes annotated directly (2):
- Dact2 (dishevelled-binding antagonist of beta-catenin 2): involved in, IMP PMID:20685821
- Wnt7b (WNT family member 7B): acts upstream of or within, IMP (results in development of collecting duct) PMID:19060336
